ZNF747 (zinc finger protein 747)
Homo sapiens, ChIP-Atlas target genes

Method: ChIP-seq peaks within 1 kb of the transcription start site, averaged over public experiments; at most 1,000 genes are listed

Genes ranked by mean peak score (86):
STAT6, CASC3, CYP4F11, RASD2, WASF2, TEX19, PKM, HEXIM1, GPR137, ZNF383, PAXBP1, ZNF565, ZNF146, ZNF773, OBSL1, INHA, ZNF260, POLR2J3, COL6A1, SPRING1, RNFT2, ZNF71, SMAP2, ZNF233, ARFGEF2,
CIC, USP17L5, USP17L30, USP17L29, USP17L28, USP17L27, USP17L26, USP17L25, USP17L24, PLK5, CSRNP2, SOX8, PTPRU, LMF1, PRKAR1A, GAGE2C, GAGE2B, GAGE2A, SPSB1, ASGR2, ZNF790, SPACA6, BRD7, ECE1, ZNF850,
PAFAH2, LYPD5, FOXK1, CEP192, SRSF2, MFSD11, ACTN2, UBE2QL1, SEPTIN5, ARSA, RIMBP3, ERRFI1, TNFRSF8, SMG7, GSTA4, ZNF471, OPN4, IDS, ZNF566, PRRT4, ZNF529, USP9X, ADGRG1, ZNF527, TRMO,
CD300A, SYT14, NDUFS7, DICER1, CHRNA7, KISS1, RAB7B, STX16, H4C15, H4C14, TBXA2R
